# mir-1244

Organism: Homo sapiens
Source: miEAA, miRBase Family precursor

microRNAs (4):
- hsa-mir-1244-3
- hsa-mir-1244-2
- hsa-mir-1244-1
- hsa-mir-1244-4
